membrane fusion
Xenopus tropicalis, Gene Ontology annotations

The membrane organization process that joins two lipid bilayers to form a single membrane.

Identifier: GO:0061025
Synonyms: cellular membrane fusion
Parent terms: is a membrane organization
Child terms with annotated genes: organelle membrane fusion (48)
Aspect: biological process
Evidence codes: IBA biological aspect of ancestor; IEA electronic annotation; ISS sequence or structural similarity

Genes annotated directly (2):
- hace1 (HECT domain and ankyrin repeat containing E3 ubiquitin protein ligase 1): acts upstream of or within, ISS
- stx3 (syntaxin 3): acts upstream of or within, IEA

Genes annotated directly: involved in, IBA (9):
- dysf (dysferlin)
- dysfl (dysferlin like)
- huwe1 (HECT, UBA and WWE domain containing E3 ubiquitin protein ligase 1)
- LOC100487361 (myoferlin)
- myof (myoferlin, gene 1)
- nsfl1c (NSFL1 (p97) cofactor (p47))
- ubxn2a (UBX domain protein 2A)
- ubxn2b (UBX domain protein 2B)
- uso1 (USO1 vesicle transport factor)

Further genes annotated to more specific terms (46):
- atp13a2 (ATPase cation transporting 13A2)
- bet1 (Bet1 golgi vesicular membrane trafficking protein)
- chrna2 (cholinergic receptor, nicotinic alpha 2)
- gosr1 (golgi SNAP receptor complex member 1)
- gosr2 (golgi SNAP receptor complex member 2)
- LOC100491227 (synaptosomal-associated protein 25)
- LOC100496796 (synaptotagmin-4)
- pikfyve (phosphoinositide kinase, FYVE finger containing)
- prrt2 (proline-rich transmembrane protein 2)
- rab32 (RAB32, member RAS oncogene family)
- rab34 (RAB34, member RAS oncogene family)
- rab38 (RAB38, member RAS oncogene family)
- rab7a (RAB7A, member RAS oncogene family)
- rubcnl (RUN and cysteine rich domain containing beclin 1 interacting protein like)
- sec22b (SEC22 homolog B, vesicle trafficking protein)
- snap23 (synaptosome associated protein 23kDa)
- snap25 (synaptosome associated protein 25kDa)
- snap29 (synaptosome associated protein 29kDa)
- stx12 (syntaxin 12)
- stx16 (syntaxin 16)
- stx1a (syntaxin 1A)
- stx1b (syntaxin 1B)
- stx2 (syntaxin 2)
- stx4 (syntaxin 4)
- stx5 (syntaxin 5)
- stx7 (syntaxin 7)
- syt11 (synaptotagmin 11)
- syt4 (synaptotagmin 4)
- syt7 (synaptotagmin 7)
- tgfbrap1 (transforming growth factor beta receptor associated protein 1)
- tsnare1 (t-SNARE domain containing 1)
- uvrag (UV radiation resistance associated)
- vamp1 (vesicle associated membrane protein 1)
- vamp2 (vesicle associated membrane protein 2)
- vamp3 (vesicle associated membrane protein 3)
- vamp7 (vesicle associated membrane protein 7)
- vamp8 (vesicle associated membrane protein 8)
- vcpip1 (valosin containing protein (p97)/p47 complex interacting protein 1)
- vps41 (VPS41, HOPS complex subunit)
- vps8 (VPS8, CORVET complex subunit)
- vti1a (vesicle transport through interaction with t-SNAREs 1A)
- vti1b (vesicle transport through interaction with t-SNAREs 1B)
- XB5759208 (protein brambleberry-like)
- yipf4 (Yip1 domain family member 4)
- yipf7 (Yip1 domain family member 7)
- znf385b (zinc finger protein 385B)
